microRNA set: multicellular organismal reproductive process (GO:0048609)
Species: Mus musculus
Database: miEAA, GO Annotations indirect mature

microRNAs (25):
mmu-miR-1264-3p mmu-miR-129-1-3p mmu-miR-129-2-3p mmu-miR-149-5p mmu-miR-17-5p mmu-miR-181a-5p mmu-miR-1905 mmu-miR-204-5p mmu-miR-211-5p mmu-miR-3064-5p mmu-miR-3085-3p mmu-miR-3087-3p mmu-miR-3097-3p mmu-miR-329-3p mmu-miR-343 mmu-miR-3473d mmu-miR-362-3p mmu-miR-3964 mmu-miR-425-5p mmu-miR-541-5p mmu-miR-544-5p mmu-miR-667-3p mmu-miR-674-5p mmu-miR-717 mmu-miR-881-3p
